Set: GOCC_MANNOSYLTRANSFERASE_COMPLEX
Species: Mus musculus
Database: MSigDB 2026.2.Mm, GO cellular component
Description: mannosyltransferase complex
Exact source: GO:0031501

Members (8):
Dpm1, Dpm2, Dpm3, Pigm, Pigv, Pigx, Pomt1, Pomt2
